Organism: Homo sapiens
Source: Harmonizome dataset DISEASES Text-mining Gene-Disease Association Evidence Scores 2025
Set type: disease
Association: gene-disease associations from automated text-mining of biomedical literature
Measurement: association by text-mining

Genes (1063):
HBE1, HBB, BCL11A, ATRX, HBD, HAMP, HBA2, HBA1, KLF1, HBG1, HBQ1, HBG2, TFRC, HBS1L, GATA1, EPO, DAXX, HFE, TMPRSS6, CD34, G6PD, AHSP, TFR2, HJV, GYPA,
H6PD, MYB, ITGA2B, ERFE, HBZ, SLC11A2, SLC40A1, PSMA7, HP, SMARCA2, GDF15, ZBTB7A, LUC7L, BMP6, MIPEP, ALB, HPX, RHD, EPOR, PKM, ALAS2, DNMT3L, GPT, H3-3B, SOX6,
HIRA, LDB1, KITLG, SMARCA4, IDH1, TP53, CSF3, GDF11, CYBRD1, LDB2, ZFPM1, CRP, EPB41, INS, IL6, CFTR, FYB1, H3C12, PPP1R12C, SMN2, TAL1, IREB2, SLC39A14, SLC4A1, MECP2,
SMN1, CCR5, IL3, MGMT, HMOX1, TERT, HMGA2, JAK2, LMO2, CD4, ADA, RHCE, THPO, SPTA1, DMD, CD8A, ABCC6, F9, MB, TGFB1, UGT1A1, ACO1, TWSG1, GYPB, CD19,
EIF2AK1, H3-5, H3-4, TNF, F2, H3C13, SELP, OR51B6, UGT1A6, F3, PKLR, IDH2, PTPRC, PTH, GYPE, DNMT1, PRDX2, ENTPD1, UGT1A7, SPTB, IGF1, UGT1A8, PIEZO1, UGT1A10, UGT1A4,
SEC23B, FLT3LG, H3C6, DNAH8, ACVR2A, GATA2, FTH1, DNMT3A, H3C3, SPN, ACKR1, HBM, LYAR, EPB42, CDAN1, ACVR2B, SCARB2, KIT, IL1B, VCAM1, STEAP3, KDM1A, CD36, CTCF, SCARB1,
IFNG, HLA-A, FAM234A, MYC, FOXG1, NPRL3, VWF, GAPDH, APOL1, CD59, OR51B2, ACTB, CBX5, DPP4, HDAC9, GPT2, FLVCR1, FECH, BGLAP, NFE2, ICAM4, IL2RG, FTL, SLC25A37, ANK1,
ARG2, CDA, POLL, EPAS1, CEP290, CHIT1, POU5F1, UBN1, LTF, MTOR, ACE, CABIN1, NR2C2, HIF1A, IL10, STAT5A, OR51V1, TNFSF11, CHD4, SOX2, KLF4, CD27, H2AC18, CP, FXN,
STAT5B, EZH2, OR51B5, ICAM1, NPPB, H2AC20, SERPINC1, OR52A1, HDAC1, FCGR3B, LCN2, BMP4, ATP2B4, HSPA4, B2M, MTHFR, GJB2, GYPC, CD55, STAT3, SMAD4, CDKN2A, DNMT3B, PCBP1, H2BC21,
RUNX1, GPX8, TNFRSF11B, GPX5, GPX6, GPX3, GPX7, FCGR3A, APOBEC1, MEN1, BRCA1, GPX2, ARG1, OR52A5, SRY, AKT1, CD47, CSF2, PDS5B, HEPH, CD33, FUT4, SLC46A1, DAP, ACVR1,
PTEN, CD44, ANXA5, AMH, H3-3A, RPE65, ASF1A, IL2, GPX4, IGBP1, SELE, F8, KEL, PCSK9, PXDN, ERF, SRSF1, PECAM1, PXDNL, RPS19, TTR, SLC39A8, IDUA, NF1, NCOA4,
GGCX, FMR1, TLR4, HDAC2, SLC25A28, ABCB7, UROS, MPL, NR4A1AS, NANOG, APOE, CD163, CYGB, UPF1, IL1A, SUPT5H, SLC2A1, EGFR, ADD2, HLA-B, SUV39H1, IFNA1, CD38, SLC25A38, CD6,
EHMT2, FAH, LRBA, UPF2, FGF23, H2AZ1, SLC14A1, SLC11A1, ORM2, CEL, SMAD2, THY1, GSTM1, PIK3CA, SETDB1, CXCR4, SLCO2A1, SERPINA1, CYBB, EFS, ORM1, ABL1, LIN28A, SMG7, GUF1,
FREM3, CD40LG, ATM, SRCAP, EDN1, H3Y2, MECOM, ZNF410, CD37, EEF1A1, PRMT5, MAF, CD46, IFNL3, APOBEC3A, KCNN4, KDM5C, EIF2AK2, TET2, UPF3A, STEAP1, CASP3, SMARCA5, CST3, SRSF2,
DMTN, DOHH, ITGAM, LRP1, SMG6, APOB, FBXL5, FLT3, CXCL8, STOM, IL4, WDR33, H1-0, KRAS, EP300, CD5, ACO2, JUN, ABCB6, LDLR, GFI1B, CR1, NIPBL, IFNA2, NFKB1,
NSD1, RET, PAH, SMG5, KL, H4C6, ZKSCAN7, BCL2L1, CTNNB1, THBD, PIK3CG, RPL11, H4C7, KLF3, SIN3A, PIK3CB, GNRH1, DICER1, UPF3B, SOX8, PIK3CD, PDS5A, ZNF763, UBE2O, CYP21A2,
DROSHA, RHAG, SCN2A, MYCN, BRAF, NCOR2, BCL2, FANCA, LIN28B, POMC, SPI1, EGLN1, CPSF3, NFE2L2, PROM1, NCAM1, EHMT1, ATP7B, HLA-DRB1, RUNX2, ALAS1, NOS3, SMG9, LPL, SMG1,
CD28, RPS26, REN, ZNF629, ZNF501, ZNF44, SPIC, ZNF436, IGF2, TNFRSF8, SLC48A1, C3, ENPP1, RPS24, MMACHC, CTCFL, ZNF569, SMG8, BRCA2, NOS2, BCAM, PROCR, FOXP3, ATP12A, ATP4A,
BMPR2, EEF1A2, IL7, ERVW-1, BMP2, MDM2, HPD, TET1, RBM8A, ALPL, GLRX5, GP1BA, GBA2, FOXO3, WT1, OLIG2, MYH14, SMAD9, SMIM1, MYBPC3, COL7A1, GSR, NEO1, SIRT1, NR0B1,
ITGB3, RPL5, TERF1, ASF1B, ATAD1, BPGM, HOXB4, FN1, SMAD5, PML, IFNA17, CHTOP, CCL2, ADD1, APP, HLA-C, PIF1, TXN, CD2, MACROH2A1, SMC1A, MSTN, CENPA, FURIN, ESR1,
SIGLEC1, MATK, SETD2, RTEL1, HTT, RAG1, WAS, MPO, F7, NCOR1, EIF2S1, HPRT1, PGK1, TBP, PGK2, PDGFRA, SOD1, CEBPA, PCBP2, OTC, HDAC3, CHD3, CYCS, AMBP, SMARCA1,
SNCA, BLVRA, PDE7B, SLCO6A1, CHIA, LEP, RAD50, IFNA5, HLA-G, BDNF, IFNA7, IFNA14, ADD3, OGA, NGB, IFNA16, IFNA21, IFNA4, IFNA10, IFNA6, IFNA8, GATA4, GCG, MMUT, IFNA13,
SOST, RAD51, SMC3, SOX9, ACP5, CD7, PHGDH, ENG, ESCO2, H3C14, CXCL12, GLA, ZNF274, UGT1A3, PAPOLG, RAD52, TGFBR3, ALK, FCGR2A, ZPR1, BMPR1A, BANF1, AFP, TSR2, SERPINE1,
CYP2D6, SP100, RCOR1, TBL1X, ASXL1, FGF2, XPO7, RHBDF1, BRS3, KDM6A, EIF5B, UNG, ACE2, PSIP1, RAG2, JAK3, CD52, DDX11, FLVCR2, CBX1, AGT, DDC, SCARA5, CREB3L3, XDH,
PAPOLB, ADCY9, KLF10, GATAD2A, PGF, NR2F2, EGF, PANK2, CALR, UGT1A9, TP53BP1, AGO2, AQP1, CYB5R3, DEK, GHRH, TMOD1, ADAMTS13, PPARG, NR2C1, UBN2, MAPK3, KAT2B, CD63, PIWIL4,
PAPOLA, UGT2B4, ATF4, SLC12A4, AR, UGT2B17, POLR3K, TSC2, CHD7, CPSF1, APOA1, CSTF2, CTLA4, CREBBP, IGFBP3, H3C2, PF4, SLAMF1, EGLN2, UROD, PRKDC, ADAR, TCHP, HSP90AA1, SAR1A,
YY1, KMT2A, SYK, IFNB1, ERBB2, UGT2A3, U2AF1, BAZ1A, CREB1, CD274, TK2, PON1, KLF11, TRIM5, DKK1, MYH9, UGT2B15, DUX4, PIWIL1, UGT2B11, FGFR1, IDS, OPHN1, MAP3K5, SAA2,
BCR, MIMS2, PLG, UGT2A2, UGT2B28, POTEF, CPSF6, HMOX2, ERV3-1, WRN, FUBP1, UGT2B10, CPSF4, DHFR, GSTA1, WAPL, HLA-DPB1, GP9, ITGA4, SYP, CBX3, GALC, UGT1A5, HSP90AB1, NES,
SAA1, KDR, SMARCB1, FANCF, SPP1, ERVFRD-1, LOX, SELL, PIGA, PDCD1, SHH, DHPS, BMP5, MED12, PRL, IKZF1, FANCD2, UGT2B7, PLAT, HJURP, PRDM16, RNASEH1, FGFR3, TCF3, TSPY1,
FASLG, HMBS, CHD8, SLC12A6, STAT1, IL17A, HNRNPA1, MAGOH, PQBP1, CYP3A4, PARP1, UBE3A, RAD21, GH1, CASC3, ATOH8, ERCC2, FLT1, ULK1, CDKN1A, H2AX, GDNF, GP1BB, THBS1, IL18,
MAEA, BSG, SRC, IL15, ISCU, CCND1, ALPP, LCK, MMP9, SP1, PPBP, SMAD3, SLX4, PABPC1, SETBP1, BMI1, FOS, JAK1, EGLN3, CTSK, KAT2A, COMMD3-BMI1, CD151, CHEK2, ALPI,
IL13, CD22, BMP7, RBBP7, NT5E, NR3C1, RBBP4, UTF1, TMC1, ARSA, HNRNPH2, PAX6, CSTF3, LIF, TRIM10, ALPG, HPGDS, LMNA, CKM, SMPD1, PPIG, PACS1, BRIP1, ZNF470, ALAD,
CKB, GLB1, STEAP2, SST, STUB1, HOXA9, KEAP1, HAVCR1, ZBED1, RB1, HLA-DQA1, KCNQ1, NUP98, CDH1, APOBEC3G, TBX1, IL5RA, TINF2, PCNA, HMGB3, ITGB1, CKMT2, CKMT1B, ADIPOQ, ACR,
PRDM9, GOLGB1, ZNF711, PIK3C3, TMOD3, UBC, FCGR2B, HDAC8, CD68, MAGOHB, LSM2, RBBP8, CSF1, CTAG1B, PAPPA, KIF23, CPSF2, CDKN3, ANXA7, SLC26A4, PINK1, ABCB8, SMAD7, CHAF1A, CHD1,
SP7, SDHB, RNF2, CXXC1, TRIM28, DOT1L, ACVR1B, HNF4A, MT1E, PRDX1, ABCD1, PLK1, CCL5, MLH1, IL5, RPS6KA3, SMARCAL1, LRP2, MAPT, MME, PDE5A, TAS2R30, UTRN, FAM3D, C4orf17,
HLA-DQB1, COL1A2, PTGS2, ELANE, CRYGC, CYB5R2, GDF2, TEK, BACH2, TF, EMX1, NUCLEOLIN, DOCK8, DNASE2, EIF4A3, DHFR2, CYB5R1, TLR2, FGF9, ANPEP, G6PC3, TPI1, TTN, BRWD3, MGP,
GSTP1, ACSL4, ZRSR2, DMPK, SGO1, ITGB2, FGF8, DHX34, MBNL1, PTPN11, TRIM58, CBFA2T3, IL3RA, SLC24A5, TET3, GATA3, EGR1, CTC1, SCN5A, CYB5R5, OR51M1, CXCL10, CSF1R, FGF4, CDK4,
IL7R, CALML3, RPL35A, CUBN, SIRPA, TMOD2, FGF10, GNAS, KMT2C, BRD4, PF4V1, DGCR8, CALML6, CALML4, HRAS, TFPI, CCND2, NOTCH1, TCIRG1, DHX9, SH2B3, GH2, SELPLG, CALML5, SETD1B,
CSH1, CDK2, EIF5A, SF3B1, HNRNPC, BACH1, GFAP, ANP32E, HOOK2, RAD54L2, STAG1, POU5F2, LMBR1, TIMD4, DMRT1, PCF11, CPOX, STAG2, ARNT, FAS, HNF1A, DKC1, SHOX, NQO1, CSH2,
ZBTB14, CD48, EZHIP, SCO2, LOC102723407, FGF7, RPP30, BAX, IL11, MYOD1, RPS10, FOXO1, IL2RB, CDKN2B, EP400, CALM3, KMT2D, HELLS, ARID1B, LPCAT3, GABBR1, FGF20, ANXA2, GTF2B, ANKRD26,
KLF2, GIMAP5, CYB5R4, BPTF, SETD1A, FGF5, GFI1, ELN, ZMYND11, EXO1, ASH1L, CD80, CLCN1, CDKN1B, AHR, FGF17, DDX4, FGF3, TRPC6, CD9, U2AF2, PRDX6, XPA, AICDA, CYP2C19,
NR5A1, PRKACG, FGF16, PABPN1, PAX3, G6PC2, ALDH8A1, ASS1, BNIP3L, HNRNPH1, ASGR1, ATG5, NPPA, DLK1, ADCY10, ARHGAP26, HSPA5, FBN1, TLR9, TAF3, VAMP4, SUZ12, BOLL, MAPRE2, GHR,
MBNL2, SOD2, ABCC8, MAFK, CD86, FGF18, FGF6, KMT5B, CASP9, NTRK1, ATF3, ESCO1, TMPPE

Set: Thalassemia
OMIM mapping confirmed by DO. [LS]. (Human Disease Ontology, DOID_10241)
